Organism: Homo sapiens
Source: Rat Genome Database disease ontology annotations
Evidence codes: EXP inferred from experiment; IAGP association of genotype and phenotype; ISS sequence or structural similarity

Genes annotated directly (2):
- AKT1 (AKT serine/threonine kinase 1): EXP from CTD; IAGP from OMIM; IAGP from ClinVar PMID:17576681; 4 more
- PTEN (phosphatase and tensin homolog): EXP from CTD PMID:11748304; IAGP from ClinVar PMID:12471211; IAGP from ClinVar PMID:21828076

Disease: Proteus syndrome
A syndrome characterized by highly variable, progressive features including asymmetric and disproportionate overgrowth of body parts, connective tissue nevi, epidermal nevi, dysregulated adipose tissue, vascular malformations, dysmorphic facies with seizures or intellectual disability, and tumors that has material basis in mosaicism for a somatic activating mutation in the AKT1 gene on chromosome 14q32.3. There is significant risk of deep vein thrombosis.
Identifier: DOID:13482
Synonyms: Elephant Man Disease; partial gigantism of hands and feet, nevi, hemihypertrophy, and macrocephaly; Proteus like syndrome
Parent terms: is a bone development disease; is a syndrome; is a Congenital Limb Deformities; is a Multiple Abnormalities
Child terms with annotated genes: Macrocephaly Mesodermal Hamartoma Spectrum (1)
